Disease: orofaciodigital syndrome V
Species: Xenopus laevis
Database: Alliance of Genome Resources disease annotations
Description: An orofaciodigital syndrome that is characterized by postaxial polydactyly and median cleft of the upper lip and has material basis in homozygous mutation in the DDX59 gene on chromosome 1q32.
Identifier: DOID:0060375
Synonyms: DDX59-RELATED CONDITION; OFD5; OFDS V; oral-facial-digital syndrome 5; oral-facial-digital syndrome, type V; orofaciodigital syndrome 5
Parent terms: is a autosomal recessive disease; is a orofaciodigital syndrome
Evidence codes: IEA electronic annotation

Associated genes (1):
- ddx59.L (DEAD-box helicase 59 L homeolog): implicated via orthology, IEA based on DDX59 (Hsa)
